Organism: Homo sapiens
Source: Gene Ontology annotations
Aspect: biological process
Evidence codes: IDA direct assay; IEA electronic annotation; ISS sequence or structural similarity

Genes annotated directly (8):
- SLC6A3 (solute carrier family 6 member 3): acts upstream of or within, IDA PMID:16024787 | involved in, IDA (occurs in neuron) PMID:21957239; ISS (occurs in brain); IEA
- SLC22A2 (solute carrier family 22 member 2): involved in, IDA (part of neurotransmitter transport) PMID:9687576; IEA
- SLC6A2 (solute carrier family 6 member 2): involved in, IEA
- SLC18A1 (solute carrier family 18 member A1): involved in, IDA PMID:23337945
- SLC22A1 (solute carrier family 22 member 1): involved in, IDA PMID:24688079; IEA
- MAPK15 (mitogen-activated protein kinase 15): involved in, IDA PMID:28842414
- SLC29A4 (solute carrier family 29 member 4): involved in, IDA PMID:20858707; ISS (has input dopamine; occurs in choroid plexus); ISS (occurs in brain); IEA
- SLC22A3 (solute carrier family 22 member 3): involved in, IDA (has target start location external side of plasma membrane; has target end location cytoplasmic side of plasma membrane) PMID:20858707; IEA

Further genes annotated to more specific terms (1):
- SNCA (synuclein alpha)

GO term: dopamine uptake
The directed movement of dopamine into a cell.
Identifier: GO:0090494
Parent terms: is a catecholamine uptake
Child terms with annotated genes: dopamine uptake involved in synaptic transmission (3)
